Organism: Mus musculus (genes given as human orthologs)
Source: Harmonizome dataset Allen Brain Atlas Adult Mouse Brain Tissue Gene Expression Profiles
Set type: tissue
Association: gene-tissue associations by differential expression of gene across tissues
Measurement: gene expression by in situ hybridization

High expression (807):
RNF151, RNF14, LONP1, FAU, FGGY, ABHD12, PDSS2, UHMK1, ADAMTS10, PRSS56, HMMR, CFAP69, LAMB1, MAGEE1, MAST2, GOT1, TRAPPC8, DNM1L, KCTD10, HSPH1, PRDM2, CLTC, SLC35H1, ASNSD1, ZNF616,
BABAM1, RTL5, HSPA9, ISCU, PANK4, NELFB, TMEM41B, ATP5MK, SRD5A3, TSPAN17, CISD3, STAM, IDH3B, DGKQ, MAB21L2, CDC25A, NXN, FOLR2, RNFT2, SF3A3, PLEKHB2, PKDREJ, COA3, MOB4, DGKA,
LRAT, CCDC61, PSMA7, OR51T1, KLHL11, ITPRIP, SNAPIN, KCNA2, IPO4, MAP4K2, DEF8, POLDIP2, DHX29, TOMM22, RNF145, COL13A1, GCFC2, SDCBP, DNTTIP1, ATP8A2, PTGES3, UBE3C, NPC2, TIMM13, MROH1,
PLXNA3, MRPL11, MYH10, PYGB, NIPSNAP2, DMAC2, SMAP2, LAMA5, HSPD1, OTUB2, TLE5, OR10J5, FBXW8, KIF1A, SACK1H, ANTKMT, ATP5MC1, OR51D1, ZC2HC1C, GAN, MAP2K7, NOX1, LAMA1, RB1CC1, VAPB,
NDUFS8, TAAR6, ABCC5, PNRC1, TLE2, DGAT1, PGAM1, TMCO1, TRMT112, MRPS25, PDLIM2, BICD2, OR13A1, MORF4L2, PDCD6, AQP9, TSLIG1, MVB12A, SLC2A2, PI4K2A, SNX22, STK33, EHMT1, ADAP2, CDADC1,
SPRYD3, DYNLRB1, LETM1, COX5A, MSTO1, GPATCH2L, ACKR4, ZBTB33, CARD19, OTOS, EYA4, MBTPS2, SLC50A1, GRIPAP1, SACM1L, PPP1R14B, KCNJ8, HFE, FH, KIF9, ELP1, TCF19, FDPS, H1-8, APLP2,
MYOM3, TBC1D15, BRAF, POLR2B, LNPK, MEOX1, ELOVL7, DHX9, HINT2, METAP1, VPREB3, PSMD5, MRPL13, TMEM192, EIF2S2, CDKN2B, UGCG, TSHZ2, NFS1, CAPN7, ASCC1, DPH7, MED19, BDKRB2, FREM1,
TNK2, TSPYL5, CDCA4, MGST2, SLC25A46, NKAIN3, SNX32, LGALS3BP, EIF2AK1, SLCO5A1, MYL12B, ARHGAP28, THOC5, COPS6, SULF1, DOK1, STRA6, TIMM22, SDHB, ZC2HC1A, ATP6V0C, GPR82, SCN8A, PCNP, GAS2L1,
ACADL, JAK1, CEP57, OFD1, NCOR2, CCDC32, FITM2, CAPN1, MAP1LC3B, MICALL2, TMOD2, VAPA, ABCB8, PKHD1L1, UTP3, IDS, PPIA, ACE, PHB2, UBE2D2, DDX1, CYP51A1, KIFC3, NDUFA1, VPS26B,
SERPINA11, RNF41, TUBB1, LYSMD3, PCSK4, IQCH, ADAMTS6, PLD4, SUDS3, NDUFC1, HYOU1, SEMA3B, KCNK9, ACAD8, METTL21C, ALDOC, SUOX, ENTPD2, PPP1R3F, SUPT3H, MMAA, CLYBL, RAP1GAP, CATSPERD, FASN,
IP6K1, KATNB1, FNDC5, DTD1, MAP1S, TUBGCP6, MOCS2, HCRTR2, PRDM4, CARMIL2, BECN1, TIGAR, SEC24C, COG4, IRF7, PLA1A, DCAF8, PJA1, SCN9A, FAM209B, NT5C3B, WDR45, MAST4, CSRP2, LAMC3,
PSME3IP1, CCDC127, EXTL2, MTMR3, PGK1, LYPLA1, EDIL3, GPR137, TTC34, RAB9A, ENDOG, RUNX1, ATMIN, ARHGAP12, PAFAH1B3, NDUFA9, BNIP3L, SMG6, DNAJB7, RGS1, TTC1, MCOLN1, CRH, GNG11, SFN,
WASHC5, OXA1L, PARVB, PORCN, PRR16, MAP2K3, WFIKKN1, PSMD2, FZD4, MUS81, TYW1, TMX2, INSRR, PPP1R13B, ETFRF1, PGPEP1L, CERT1, SCRN3, ZMAT3, LDLR, STX7, UBA3, TSEN54, EMC9, STX19,
PEBP1, TMEM87B, TPD52L2, PARN, TRAPPC4, ANXA5, SNAP23, PRPF4, NDUFA8, IFNGR1, RDX, OCIAD1, B3GNT8, ARL5A, ACSM5, UFD1, GPR141, SLC35B1, FXR1, CCT3, TIMD4, PIP4P2, TTLL10, AK9, NUCB1,
UBE4B, HSPA5, BTD, SNCG, EPS15L1, NHS, DDRGK1, PPP2R2B, IPO8, AURKA, LONP2, CPSF2, OSTN, SACK1E, PCNX3, TMEM185A, ANKRD55, TMF1, AGPAT3, GABRA6, FXYD3, COL24A1, SPOCK2, AKR1C4, VPS18,
RAD52, CHP1, RPL31, TEDC2, MRPS22, EVI5, TEKT4, COX6B1, SLC25A37, PDE7A, TRUB1, ZNF32, G3BP2, MARS1, PPARGC1B, FAM76B, PCDHGA2, CRAT, RAD23A, CEPT1, C8orf74, ABCA13, CATSPER2, RNF115, RAB6B,
MCF2, NDUFB5, NPHP4, EXOG, DNTTIP2, PTDSS1, CIB3, BIVM, ODR4, ACTN2, SPINT4, DYNC1LI2, SAMD10, LSMEM1, NCOA4, SNTA1, SYN3, FEZ2, EXOC5, PAX5, POLRMT, ATP6V0A1, SRPRA, ACP6, COG6,
MAFG, ATOSB, TIMM8A, USO1, UBXN1, SELENOT, WNT7A, RBPMS2, GZMK, HAX1, LY6G5B, GMPS, GPATCH8, GGNBP2, DNAJC5B, FOXI1, PHKB, DLEC1, EIF3F, USP19, NAPG, NAA50, BOLA1, UBE4A, CBFA2T2,
ATE1, CABP7, DPPA4, ALG1, FDFT1, UBQLN3, RBMS1, TINF2, CLCN6, MIER3, UGT8, SOWAHD, ZDHHC21, FASTK, DRG2, CCDC177, PSEN1, FUNDC2, ABCC10, ACBD4, SUMO3, NCOA7, COL8A1, PCYT2, ACTR10,
EFCAB14, TKTL2, SLX4IP, PBX1, CRIPT, SRP72, MICOS10, CSTB, AQP5, SGPP1, ATP6V1A, CSF2RA, SLC7A14, C1QTNF3, SLC15A4, ITGA11, DEXI, BSCL2, DAD1, SECTM1, KANSL2, DDR1, ATP5MF, FIG4, HPS4,
RUSC2, PALM3, COX16, UPK1B, PSMB7, HPS3, STEAP2, MPDU1, G2E3, TRAF5, ACLY, ZNF385A, POLR3K, TPCN1, ID1, NPR1, MPHOSPH8, MGAT4B, PSMB1, ZNF622, PIGM, SUCLG2, ZNF566, NIPSNAP1, HSPA4L,
IL17RC, CGNL1, LRRC43, NCAPH2, GPI, TRAPPC1, KCTD19, AARD, CST3, PPIL1, FBLN7, SLC45A3, CREB3, NDUFAF7, GIN1, LRMDA, PAPLN, GCNT3, CD164, MARK1, BAZ2B, HAPLN2, TXN, RACK1, TTC39B,
SELL, CDHR3, CCDC124, ITPK1, SH3BP5L, CABLES2, SLC25A30, MAPK11, TMEM25, SMARCA5, SLC31A2, DNPEP, FRRS1, KDM4D, LNX1, FAM124B, COG5, MECR, ATG2B, BTK, LEMD3, LRRC34, PEX16, ATP5MC3, FMO4,
ATRAID, BCL2L1, TERB1, ZFP2, EDDM3B, ATP5PB, DHRS13, NPHP3, RNF166, RBM3, SGSM3, ETFB, SMS, AKR1D1, SCN1A, ELOVL1, TBC1D9, C6orf163, SLC71A1, OR52D1, LRP2BP, PSMD12, LPAR3, LAPTM4B, LOC100129924,
FAM3B, PTPN18, VSX2, KPNA6, COPS7A, MAPK12, PDCL3, ATP6V1H, PIK3CB, LINGO4, HELQ, SNX6, RS1, PPIB, PYY, MTHFR, RGS6, DPYSL4, GBF1, C18orf54, NDUFB6, ESRRB, MYH7, SLA, ADAMTS12,
CFAP68, SLCO3A1, WWP1, ATPAF2, C17orf67, TM9SF4, MRPS2, GTF3C1, ZBTB11, CHPF2, ITGB2, METTL26, UFC1, CTTN, MRPS18A, RPS10, ZC3H8, HDDC2, RCC2, COQ4, USP20, MSR1, S100A10, CDC50A, USP5,
LTBP3, GRINA, NDUFA3, TOMM34, SLC26A11, MLF1, IER3IP1, MET, NEDD1, PCDH9, NEK9, GLS2, NSDHL, RIIAD1, EMP1, ERH, VWA3B, FKTN, GPR37, NPAS1, RMND5A, CSNK1G2, PLAAT5, DDX52, UBXN2A,
DSC2, URB1, CCDC126, DRC11, FRS3, SIN3B, MEX3A, COX7B, DCTN4, ADIPOQ, CHCHD7, CIAO1, PI15, STARD4, NAA80, RPS28, ZBTB48, DET1, EPG5, UQCRC1, MUSK, SLC36A4, EML4, CAPZA1, SPAG1,
GORASP2, SUPT4H1, PGRMC2, NUDT12, OGFOD2, OTOR, CFAP300, SKA1, SERPINF1, EXOC6B, PSMB4, LRRC59, GBX2, TSSC4, ELP3, DPY19L4, SEC24A, CTRL, WNT6, AGPS, CPLANE2, SLC33A1, SNAPC2, GATAD1, AKAP8,
STX16, KLHL32, MRPL46, LPIN1, SPATS1, GPR68, GFRA1, DMRT3, MYDGF, SRPRB, SNAPC1, SORD, CRADD, CEP43, CADM4, ASB14, DERA, PSMA8, RAVER1, TBC1D9B, PON3, FAAP100, MTCH2, PSMF1, AVPR1A,
PIGT, TTBK2, IL7R, MIGA1, MYRFL, TSGA10, ACAT2, FADS3, SC5D, ZNF567, FBXO33, COL4A5, SENP5, TSPAN4, WDR36, TTC21B, MIA2, LAT, WDR86, AUH, GAS6, UBXN11, GGA3, ATXN7L3, ACBD6,
TINAG, GUCY1A2, NACA, UNC80, APLP1, CCDC38, ATL3, HNMT, MAPRE1, PLET1, ADIPOR2, SKP2, ANGPTL1, EIF1AY, DUSP13B, GPX2, NDUFAF5, MTREX, ARHGAP44, RSPH3, SNRPA1, STUB1, DGKE, PITRM1, GPR108,
UGGT1, KRT1, KCNE2, KRTCAP2, PCBP4, SLC35A3, GET4

Low expression (769):
LRRC32, SIRPB1, PDZD8, NFE2, SLC3A1, CPT1B, CSN3, SUGCT, POLE2, EXOC3L2, CPPED1, RAD54L2, NHERF1, ARAF, SCN5A, CASP3, SPATA2L, ARHGAP45, CCDC12, KCNJ9, USP30, NNMT, FCMR, PEX7, C1RL,
GATD1, FAM89A, RSPH6A, TGM4, CDCA3, CIC, SELPLG, PIGA, ETFBKMT, ZFP36, ASIC1, MBOAT2, SLC30A2, NHEJ1, CPN1, CTDSPL2, DVL2, C1orf56, TMEM116, RGMB, RRAGD, FAM32A, ARHGAP33, SLC16A11, GAS7,
PRM3, CTDNEP1, THEM5, CBX4, SEC14L2, SH3BP2, CCDC181, ZNF692, PARP8, PLA2G5, FBXL8, MORC1, LITAF, SIX2, AGER, EMID1, CCDC9, FKRP, ZMYND10, SELENOS, ACOT2, ZMIZ1, CHST4, HIPK1, STK26,
POFUT3, LILRA5, FGG, KCTD15, LECT2, ENG, CXCL17, C9orf152, TERT, TRIP13, ELAPOR1, WIPI1, ZC3H18, SPHK2, KY, ZGPAT, DHX34, DNASE2B, TEX13A, OR10P1, BORCS7, MANSC4, ZNF48, PRSS46P, HDDC3,
CDHR5, SLC23A1, ZGRF1, GPR156, FAM167B, PLPPR4, GLOD5, ACE2, LARP4B, MPIG6B, RFC2, ASIC2, TM9SF1, WWC2, SYNE1, ZBTB46, CRYBG1, USP36, RBM34, FTSJ1, TPK1, DPF1, SPC24, MTCL1, CETN2,
CCNB3, KRT39, ZBTB12, TSC2, SP110, DLGAP5, CERS6, MEF2A, CD68, SCLY, RPL27, BCL11B, MST1R, DPPA5, DRD3, ATXN1, RARRES1, CIDEC, RPTN, RITA1, PABPC5, RNF135, ZNF518B, PIP5K1A, C21orf91,
CSTPP1, NAGS, BSND, BROX, SIGLEC10, EFCAB6, ZFP36L1, TEK, SPATA32, ISL2, CHRM1, FBH1, MED30, TES, TRIM47, PTH2R, SLC25A40, RRH, CRLF1, EMSY, TMEM86A, THBS1, IL24, MPP2, PIGL,
CD7, AEBP2, DCAF15, TMC8, C5orf47, CHTF8, MSC, COA5, BCAP29, TBC1D10A, INSIG2, MED13L, CD151, KALRN, ADAD1, MLF2, ANKS4B, USP27X, BMP15, CDK5R2, CIMIP6, GGA1, MINDY4, GPR4, FAM131A,
NTN1, LMCD1, ZC3H12A, BET1L, TPD52L3, CCNK, LINGO3, SMIM24, ARID3A, FABP4, LHFPL4, CALHM2, CDC42BPA, SIRT7, EIF2AK4, DDX46, TEP1, EIF4EBP1, PRSS16, OBP2B, ZNF436, DCTN2, BANP, EPX, FXN,
S100G, IL18R1, SLC35B3, WDR45B, PUS7, CACNA1D, PRKCG, GATB, LRFN4, NEK6, HNRNPM, LRRC3B, ZNF143, ECE1, PI16, USP37, OXCT1, PDLIM5, ING4, CNPPD1, NUDT13, TAGAP, WDR91, ARHGDIB, PFAS,
FNDC7, HTRA3, STXBP4, LSM6, PCDHGC3, CCDC148, EPS8L1, MMP13, OAF, SLC19A3, MICAL2, FAM13C, CLIP1, LYRM2, RDH16, MALT1, ST6GALNAC1, NAA35, ZC3H12D, SSH2, CDIN1, OCRL, OLR1, B9D2, RCVRN,
KCNK10, TEKT3, NKAIN1, CRB2, PLXND1, HSD17B4, MTMR12, NEUROD2, TGM5, CD3D, PIK3CG, CCDC158, PPP1R26, RGL2, MED26, GFRA2, POGK, HEBP1, TAS2R14, SPATA19, TNFRSF17, FLOT1, MARK3, KBTBD4, MEF2D,
B4GALT3, CAP2, C6orf141, MAPK7, GFI1, HTRA4, CUX2, DGKH, PCM1, BAZ1B, KIAA1191, TRIL, PIK3C2G, FKBP14, ATF7IP, POLR1G, TRAF1, THAP7, FHIP1B, ZNF638, STARD6, ZNF775, RSPH14, OR1B1, GDF6,
SYK, IRF2, DCAKD, TATDN2, ENPP1, MOV10, JPH4, SOX14, SOFU1, MAZ, AMER3, U2AF2, PPP1R3C, TMPRSS7, IFRD1, SMIM7, ZNF471, ICAM2, SIGLEC1, CENPN, ABCA8, CDCA5, MARCHF3, MLPH, PCDHGA9,
KLHL40, DIMT1, BSPRY, NCEH1, DLX3, DEPDC1, PRSS37, NYX, MOB1A, CHD3, RSF1, CCDC198, NMI, TRPC6, HNRNPU, CDH26, E2F8, SATB1, EIF2AK3, DPY30, PDIA2, LACTB2, MLYCD, UNK, RASA3,
LOC646862, CDX1, ABL1, GLIPR1L2, CRIP3, PHF14, MNT, KCNMB4, ERRFI1, DUSP29, CST5, PTPN23, TOX3, NARF, PHYHIP, ECD, NUDT9, KLHL28, NKG7, CTSA, CASR, NCF2, QTRT2, IL12B, NCAN,
AGXT, PSMC3IP, TMEM150A, RBM28, MACC1, TOP1MT, GDPD2, TMEM213, SLC25A23, MYBPH, C15orf40, SUN5, CBX1, ZHX2, ALX4, MAP3K12, EMILIN1, TIMMDC1, DERL1, SETD1A, MCCC2, UNC13B, ETV1, PHKG1, CTCF,
PPAN, TDRD6, CDC42SE2, CD2, OR1Q1, PCSK5, CNKSR1, SLCO2B1, KIAA0040, UBTF, SAXO5, MRPL36, E2F7, GRB7, RNF220, HPRT1, RBSN, IRX6, DTX2, CHST6, UTP4, CTPS2, FOXD2, ZBTB7A, XRCC2,
ATXN7, NKAPL, PDXP, EDN3, PHF8, RTBDN, DEGS2, PLA2G3, AGBL3, DUSP5, RIMS2, LAMB3, GMPR2, PLPP6, NR1I2, C1QTNF7, ZNF777, RAP2B, POLR3GL, DKC1, ESCO2, PAQR3, ANKRD60, IQCF5, IL36R,
SLC35A1, TSPO2, DGAT2, PDE8B, FZR1, LRRC2, CIRBP, PTPRB, CBLL1, TIA1, FBXO4, PDYN, ZAR1, CTSW, MS4A1, RUNX1T1, SMARCE1, SOBP, CD53, GLMN, AZGP1, MYLK4, AQP3, LIMD2, METTL2A,
AK5, FADD, NGEF, FNBP4, VPS8, RHBDL3, TBC1D22B, TMEM108, TERB2, CLEC7A, NUMA1, PMM2, MEX3C, HEG1, CLEC4M, SIL1, ALKBH8, PTPN21, XRCC1, KRT13, TIPE3, SMOX, PEX10, ZNF335, CTU1,
IGFBPL1, SPRR3, MTG2, GRXCR1, GRIK2, KCNK5, ZMYND11, DHRS3, TBPL2, MAFB, AMBRA1, USP12, SFTPD, CLDN19, MCMDC2, CD47, PPIF, REM2, DHX32, PRRT4, CCDC157, REG4, DLG4, SHPRH, PHF1,
GTSF1, ANKRD26, CRELD2, ZNF281, LALBA, VN1R4, PAPOLA, GBA2, APBB1IP, HNRNPDL, FOXF2, FAM163B, CHD8, GJA3, CASZ1, LY6D, CENPI, ARPP21, TNFRSF1A, SNED1, MPP3, PIWIL1, HORMAD2, PSPC1, MAT2A,
SPTY2D1, ZCCHC7, FOXP4, MPRIP, GPR88, CD6, STAMBP, SSH1, CD209, ALG8, RIPOR1, TXLNB, RAB40B, RIC1, IQGAP3, CXCR3, NCK1, SATB2, ESPNL, DOCK2, PIK3R5, PGM2L1, LRRC39, BPIFB6, CWC27,
C10orf53, GLRX2, DDX54, PCNX1, TBCCD1, ATP23, CD40, PTPN9, WDR72, SORCS3, SLC25A21, CDC40, ALKBH4, ICAM4, AHR, ANAPC11, DAB1, PDLIM4, RGS9, RAI2, MPLKIP, FOXP3, IKZF3, CALHM6, KRI1,
ZC3H10, SACK1F, GLOD4, ZFAND3, DOT1L, HRH3, VWA2, PHAF1, CXXC1, INPP5B, HP1BP3, EIF2AK2, GNL3, ZFP28, CTRB2, DGKK, PHTF2, IL27, PCDHGB5, HYCC2, ARHGAP1, CHRNA9, FCRLA, TMEM132D, GYPC,
MAP7D1, SMYD5, PCDHGB4, CHST14, RIPK1, RNASE10, FANCB, MS4A2, PEX6, LRRK1, GOLGA7B, CLVS1, UTP14C, BUD13, C11orf58, EID2B, HSBP1, PLSCR4, GULP1, MTMR2, PHRF1, IREB2, ITGB3, MTTP, UBR7,
TJP1, MPV17L2, NEIL3, ABHD13, MAGEA11, PLCH2, PRR14L, FAF1, KLC3, PNLIP, KRT16, CST6, TP53I11, RBM8A, CITED2, CES5A, SPEM1, MEX3D, APOA1, CDKN1B, POPDC2, DISC1, ITK, GPR155, LANCL1,
ATG4C, NADK2, RBM12, LYSMD4, GSDMD, FZD3, NAV2, XIAP, FCAMR, TRIM60, PFKFB1, GASK1B, CELF3, C3orf62, TMEM179B, ZWILCH, FAM78A, RAPGEFL1, AJUBA, PRF1, IDO2, SERINC4, MDFI, ST3GAL2, HPSE,
NCALD, FAM133B, SNAPC3, NGF, MYOG, NUB1, MMP28, TOP1, OR1L8, MPHOSPH6, DNAJB5, TMEM229A, TASOR, OR13J1, MRI1, HP, SIRAL2, MSL3, HVCN1, ANKRD53, PTPRZ1, NUSAP1, UTP11, SSX2IP, SARS1,
KRABD3, POLR3C, FXYD5, NRARP, GUCA2A, LMLN, FRMD8, SPMIP5, TSPAN7, RPS20, CHL1, RNFT1, NEUROG3, UBQLN1, TRIT1, SLC41A1, GPR33, AGBL5, SLC34A2

Gene list: periventricular stratum of r7BM
